# intestinal stem cell homeostasis

Organism: Gallus gallus
Source: Gene Ontology annotations
Aspect: biological process
Evidence codes: IEA electronic annotation

Any biological process involved in the maintenance of the steady-state number of intestinal stem cells within a population of cells.

Genes annotated directly (3):
- LPCAT3 (lysophosphatidylcholine acyltransferase 3): involved in, IEA
- PLA2G10 (phospholipase A2 group X): involved in, IEA
- TMEM63B (transmembrane protein 63B): involved in, IEA

Identifier: GO:0036335
Parent terms: is a homeostasis of number of cells
